# Nepro

Organism: Mus musculus
Source: miEAA, miRTarBase mature

microRNAs (6):
mmu-miR-770-5p, mmu-miR-3966, mmu-miR-337-3p, mmu-miR-544-3p, mmu-miR-767, mmu-miR-5125
